Organism: Canis lupus familiaris
Source: Gene Ontology annotations
Aspect: molecular function
Evidence codes: IEA electronic annotation

Genes annotated directly (1):
- WDR1 (WD repeat domain 1): enables, IEA

GO term: actin severing activator activity
Binds to and increases the activity of a actin severing protein.
Identifier: GO:0000513
Parent terms: is a molecular function activator activity
